# Hereditary sensory and autonomic neuropathy type 5

Organism: Homo sapiens
Source: Orphanet rare diseases and associated genes

A rare congenital sensory neuropathy characterized by selective or generalized loss of pain perception and impaired temperature sensitivity, in the absence of other abnormal neurological function. Patients present with variable severity of insensibility to pain and temperature. Self-mutilation of the lips, tongue, and fingers, painless injuries resulting in cuts, bruises, fractures, destroyed joints (Charcot joints) mostly in the knees and and feet are frequentyly observed. Patients have normal motor and sensory nerve conduction. Nerve biopsy typically manifest with reduced/absent small myelinated fibers whereas unmyelinated fibers are usually not affected. Episodic increase in body temperature, skin blotching, decreased sweating, poor wound healing, infections in teeth, joints and bone, neurotrophic keratitis, prematurely aged appearance, with malar hypoplasia, sunken eyes are reported in few patients. Mild intellectual disability may also be present.

Associated genes (2):
- NGF (nerve growth factor): disease-causing germline mutation(s), PMID:14976160
- NTRK1 (neurotrophic receptor tyrosine kinase 1): candidate gene tested, (not yet assessed) PMID:11310631

Identifier: ORPHA:64752
Parent terms: is a Autosomal recessive hereditary sensory and autonomic neuropathy
